triglyceride catabolic process
Candida albicans SC5314, Gene Ontology annotations

The chemical reactions and pathways resulting in the breakdown of a triglyceride, any triester of glycerol.

Identifier: GO:0019433
Synonyms: triacylglycerol catabolic process; triacylglycerol catabolism; triglyceride breakdown; triglyceride catabolism; triglyceride degradation
Parent terms: is a triglyceride metabolic process; is a acylglycerol catabolic process
Aspect: biological process
Evidence codes: IBA biological aspect of ancestor

Genes annotated directly (3):
- AYR1 (acylglycerone-phosphate reductase): involved in, IBA
- AYR2 (Ayr2p): involved in, IBA
- CAALFM_C304350CA (uncharacterized protein): involved in, IBA
